PMC9948080-Table 1.xls-Sheet1-SPIB SPIB
Homo sapiens, Enrichr library Rummagene transcription factors

Study: PMC9948080
Set type: gene sets mined from supplementary tables of open-access papers
Resource: https://rummagene.com/

Genes (27):
ESCO2, PKD2L2, GPSM3, OSBPL1A, CYLD, RUBCN, CD8A, CMKLR1, GATA2, CDK5, IL17RC, GUCA1ANB-GUCA1A, LPCAT4, HAMP, NAGA, IL34, ALPL, GM2A, GUCA1A, KLRC1, MMP12, KLRC4, IL21R, CEBPA, CD47,
DAXX, OGT
